Compound: NUN82647
Species: Homo sapiens
Database: Probes & Drugs

Targets (8):
- FBXO3 (F-box protein 3): biochemical pActivity 4.82
- FTL (ferritin light chain): biochemical pActivity 4.55
- KMT2A (lysine methyltransferase 2A): biochemical pActivity 4.53
- MEN1 (menin 1): biochemical pActivity 4.53
- NFKBIA (NFKB inhibitor alpha): cellular pActivity 5.02
- RELA (RELA proto-oncogene, NF-kB subunit): cellular pActivity 5.7
- RORC (RAR related orphan receptor C): biochemical pActivity 5.62
- SLC40A1 (solute carrier family 40 member 1): cellular pActivity 4.68
